# GO0019897 extrinsic to plasma membrane

Organism: Mus musculus
Source: miEAA, miRWalk GO mature

microRNAs (7):
mmu-miR-146b-5p, mmu-miR-124-3p, mmu-let-7b-5p, mmu-miR-340-5p, mmu-miR-758-3p, mmu-miR-297a-5p, mmu-miR-324-3p
